Organism: Homo sapiens
Source: miEAA, miRTarBase mature

microRNAs (7):
hsa-miR-106b-3p, hsa-miR-183-3p, hsa-miR-192-5p, hsa-miR-197-3p, hsa-miR-221-3p, hsa-miR-25-3p, hsa-miR-92a-3p

microRNA set: CLIC1
